Gene set: Prelingual sensorineural hearing impairment
Species: Homo sapiens
Database: Enrichr library DisGeNET
Set type: genes associated with a disease
Resource: https://www.disgenet.org

Genes (12):
ADCY1, CDH23, COCH, HGF, IARS2, IGF1, ILDR1, MARVELD2, MITF, OTOF, PTPRQ, RIPOR2
